Set: PRR12 human tf ARCHS4 coexpression
Species: Homo sapiens
Database: Enrichr library ARCHS4 TFs Coexp
Set type: genes whose expression correlates most with the named gene across public RNA-seq samples
Resource: http://amp.pharm.mssm.edu/archs4

Genes (299):
PPP1R9B, GIGYF1, POLR2A, STK11, PTPN23, DENND4B, TNPO2, RUSF1, SKI, TAF1C, SNRNP70, RP11-958N24.1, NUP210, WASH5P, KLF16, SYMPK, PRPF8, TRIM28, CPSF1, BCL9L, FUS, ENGASE, RP11-5A19.5, CAMTA2, ABL1,
SIN3B, DCAF15, ADD1, HUWE1, RTEL1-TNFRSF6B, ITPR3, TUBGCP6, SRRM2, ZSWIM8, FAM53B, CLSTN1, WNK2, LENG8, PPP1R12C, ZBTB12, ULK1, MED25, ARHGEF2, DVL1, FBXL19, CDC42BPB, SRCAP, AP3D1, EME2, ZNF865,
ACIN1, EDC4, NPIPA1, PRKACA, HNRNPUL1, TCF3, INPPL1, ARHGAP33, SBNO2, DUS1L, CSK, ARHGEF18, TAF15, PPP6R1, TRAPPC10, PITPNM1, SH3GLB2, GTPBP6, ATXN2L, INF2, POM121C, CIZ1, MOGS, PRKCSH, ATXN7L3,
REPIN1, MTA1, CABIN1, AXIN1, CLASRP, DNM2, TLE5, MLLT6, HDAC7, MINK1, MYH9, CLUH, RALGDS, CARM1, ZNF592, UPF1, HNRNPUL2, KDM2A, CPSF7, RHOT2, LMF2, MYO9B, BTBD2, TBC1D9B, BAZ2A,
CUL9, KDM4B, HTT, MAST2, SEPTIN9, TNK2, GAK, NDOR1, PRPF19, CSNK1G2, PIEZO1, PIP5K1C, TSC2, MGRN1, LZTS2, REXO1, HNRNPL, CHD3, AKAP8L, FOXP4, MED12, PBX2, PLCG1, NOP9, SLC2A4RG,
SH2B1, RNPEPL1, CAPN15, SRRT, RPTOR, WDTC1, PRRC2B, SBF1, DGKZ, SPINDOC, HNRNPUL2-BSCL2, CREBBP, MCM3AP, JADE2, DIDO1, MAML1, ARHGDIA, AKT2, CNOT3, ZC3H7B, POLRMT, RABL6, ZNF512B, ATP13A1, MBD3,
PLXNB2, ABHD17A, FAM193B, ZDHHC8, KDM5C, HCFC1, PCNX3, MYBBP1A, POM121, SF3A2, RAPGEF1, RPS6KA4, MEGF8, RNF44, MARK2, GIT1, EEF2, ACAP3, KLHL17, SYNGAP1, CSNK1D, CCAR2, PRRC2A, BAG6, MAP2K7,
PACS1, FZR1, ILF3, CHERP, ARHGEF1, SETD1B, SENP3, GNB1, FBRS, CEP170B, GCN1, CIC, KHSRP, ASXL1, GGA3, MEF2D, MPRIP, GTF3C1, SUN2, MAPK8IP3, ADGRL1, ARID1A, LRCH4, INCENP, MEN1,
PI4KA, TMEM63A, ARFGAP1, HDAC10, USF2, RP11-1212A22.1, SNAPC4, ZNF777, SMG5, KMT2B, GLYR1, UBTF, CENPB, ANAPC2, SART1, SAMD4B, ERF, GBF1, KLF13, XAB2, PTOV1, PKN1, RERE, DOT1L, NEURL4,
WIZ, SELENON, PTBP1, LTBP3, NELFB, MAN2C1, GNB2, SCRIB, ARHGAP35, ZNF598, TMEM259, PKD1P1, INO80E, EML3, OGFR, ZMIZ2, NCOR2, LDB1, SCAF1, SUPT6H, SEC16A, AKT1, TRAF7, RAI1, GRK2,
LSM14B, ATN1, PKD1, STRN4, MAP7D1, GATAD2A, GSK3A, SREBF2, DGKQ, USP19, SF1, SUPT5H, CLPTM1, MED15, MTCL2, CICP14, U2AF2, INTS1, DAZAP1, EP400, TAOK2, MLLT1, ZNF316, TRRAP, PKD1P6,
NOP53, TNRC18, SGSM2, IRF2BP1, TMEM94, KLC2, NACC1, DVL3, MAZ, EPN1, GANAB, EIF4G1, FBRSL1, SIPA1L3, MBD6, SETD1A, ANKRD52, PNPLA6, PLXNA1, NUMA1, DDX39B, CLCN7, FASN, RAVER1
